GO term: trophectodermal cell proliferation
Species: Mus musculus
Database: Gene Ontology annotations
Description: The proliferation of cells in the trophectoderm.
Identifier: GO:0001834
Synonyms: trophectoderm cell proliferation
Parent terms: is a cell population proliferation; part of blastocyst growth
Aspect: biological process
Evidence codes: IMP mutant phenotype; ISO sequence orthology

Genes annotated directly (4):
- Acvr1c (activin A receptor, type IC): acts upstream of or within, ISO
- Dicer1 (dicer 1, ribonuclease type III): acts upstream of or within, IMP PMID:20708584
- Esrrb (estrogen related receptor, beta): acts upstream of or within, IMP (occurs in trophectoderm) PMID:9285590
- Zpr1 (ZPR1 zinc finger): involved in, IMP PMID:15767679
